Set: embryonic skeletal system development
Species: Homo sapiens
Database: Harmonizome dataset GO Biological Process Annotations
Description: The process, occurring during the embryonic phase, whose specific outcome is the progression of the skeleton over time, from its formation to the mature structure. (Gene Ontology, GO_0048706)
Link: http://amigo.geneontology.org/amigo/term/GO:0048706
Set type: biological process
Association: gene-biological process associations from curated gene annotations
Measurement: association by literature curation

Genes (36):
- ACVR2A (activin A receptor type 2A)
- COL1A1 (collagen type I alpha 1 chain)
- DEAF1 (DEAF1 transcription factor)
- DLK1 (delta like non-canonical Notch ligand 1)
- DLX1 (distal-less homeobox 1)
- DMRT2 (doublesex and mab-3 related transcription factor 2)
- EXT1 (exostosin glycosyltransferase 1)
- FGF9 (fibroblast growth factor 9)
- HOXA9 (homeobox A9)
- HOXB9 (homeobox B9)
- HOXC5 (homeobox C5)
- HOXC6 (homeobox C6)
- HOXD1 (homeobox D1)
- IHH (Indian hedgehog signaling molecule)
- KIAA1217 (KIAA1217)
- MBTD1 (mbt domain containing 1)
- NKX3-2 (NK3 homeobox 2)
- NOG (noggin)
- OSR1 (odd-skipped related transcription factor 1)
- OSR2 (odd-skipped related transciption factor 2)
- PAX7 (paired box 7)
- PBX1 (PBX homeobox 1)
- PCSK5 (proprotein convertase subtilisin/kexin type 5)
- RBP4 (retinol binding protein 4)
- SCX (scleraxis bHLH transcription factor)
- SHH (sonic hedgehog signaling molecule)
- SLC35D1 (solute carrier family 35 member D1)
- SP1 (Sp1 transcription factor)
- SP3 (Sp3 transcription factor)
- SULF1 (sulfatase 1)
- SULF2 (sulfatase 2)
- TAPT1 (transmembrane anterior posterior transformation 1)
- TBXT (T-box transcription factor T)
- WNT11 (Wnt family member 11)
- WNT5A (Wnt family member 5A)
- WNT9A (Wnt family member 9A)
